# amyloidosis

Organism: Drosophila melanogaster
Source: Alliance of Genome Resources disease annotations
Evidence codes: IEA electronic annotation

A disease of metabolism that is characterized by extracellular tissue deposition of mis-folded amyloid fibrils built up by twisted protofilaments, deposited in the spaces between the cells of vital organs, causing disruption of organ tissue structure and function. These deposits may result in a wide range of clinical manifestations depending upon their type, location, and the amount of deposition.

Associated genes (13):
- Got1 (Glutamate oxaloacetate transaminase 1): implicated via orthology, IEA based on GOT1 (Hsa)
- LysD (Lysozyme D): implicated via orthology, IEA based on LYZ (Hsa)
- LysB (Lysozyme B): implicated via orthology, IEA based on LYZ (Hsa)
- Spn28Dc (Serpin 28Dc): implicated via orthology, IEA based on SERPINE1 (Hsa)
- CG3662 (uncharacterized protein): implicated via orthology, IEA based on ITM2B (Hsa)
- LysP (Lysozyme P): implicated via orthology, IEA based on LYZ (Hsa)
- LysX (Lysozyme X): implicated via orthology, IEA based on LYZ (Hsa)
- htt (huntingtin): implicated via orthology, IEA based on HTT (Hsa)
- CG30016 (uncharacterized protein): implicated via orthology, IEA based on TTR (Hsa)
- LysS (Lysozyme S): implicated via orthology, IEA based on LYZ (Hsa)
- Appl (beta amyloid protein precursor-like): implicated via orthology, IEA based on APP (Hsa)
- CG7798 (uncharacterized protein): implicated via orthology, IEA based on LYZ (Hsa)
- LysE (Lysozyme E): implicated via orthology, IEA based on LYZ (Hsa)

Further genes annotated to more specific terms (14):
- PolA1 (DNA polymerase alpha subunit 1)
- rgn (regeneration)
- CG8197 (uncharacterized protein)
- Eglp1 (Entomoglyceroporin 1)
- Gel (Gelsolin)
- Eglp4 (Entomoglyceroporin 4)
- qua (quail)
- Nep2 (Neprilysin 2)
- Nep1 (Neprilysin 1)
- Nep4 (Neprilysin 4)
- mfas (midline fasciclin)
- bib (big brain)
- Eglp2 (Entomoglyceroporin 2)
- Drip (drip)

Identifier: DOID:9120
Synonyms: amyloid disease; amyloidoses
Parent terms: is a Proteostasis Deficiencies
Child terms with annotated genes: Muckle-Wells syndrome (1); Familial Amyloidosis (14); Amyloid Neuropathies (4); cerebral amyloid angiopathy (11)
